MCF7 Mitochondria M2 30609389
Homo sapiens, Enrichr library SubCell BarCode

Set type: proteins located in a subcellular compartment
Resource: http://www.subcellbarcode.org/

Genes (349):
ABCB10 ABCB7 ABCB8 ABHD18 ACAD10 ACAD9 ADCK1 ADCK5 AFG1L AFG3L2 AGK AGPAT5 AKAP1 ANTKMT APOC3 APOO APOOL ARC ARMC1 ARMC10 ARMCX1 ARMCX2 ARMCX3 ARMCX6 ATAD1
ATAD3A ATAD3B ATP5F1A ATP5F1B ATP5F1C ATP5F1D ATP5ME ATP5MG ATP5MJ ATP5MK ATP5PB ATP5PD ATP5PF ATP5PO ATPSCKMT BAK1 BCL2L13 BCS1L BDH1 CARD19 CCDC127 CCDC51 CCDC90B CEBPZOS CEP128
CHCHD3 CHCHD6 CHDH CISD1 CISD3 COA3 COMTD1 COQ10B COQ2 COQ8A COQ8B COX11 COX14 COX15 COX16 COX18 COX20 COX4I1 COX5A COX5B COX6B1 COX6C COX7A2 COX7A2L COX7B
COXFA4 CPT2 CRLS1 CTNNA2 CYB5R1 CYC1 DHODH DMAC2 DMAC2L DNAJA3 DNAJC11 DNAJC15 DNAJC19 DNAJC30 DNAJC4 DVL1 ECSIT EEPD1 EPB41 ETFDH EXD2 EXOG FAM162A FASTKD2 FBXL4
FIS1 FMO4 FOXRED1 FRMD6 FUNDC2 GCAT GDAP1 GHITM GLS2 GPAM GPD2 GRM4 GTPBP8 HADHA HADHB HAX1 HCCS HEMK1 HIGD2A HSDL1 IMMP1L IMMP2L IMMT LETM1 LETMD1
LIPT1 MAIP1 MAOA MAOB MARCHF5 MAVS MCAT MCL1 MCU MCUB MCUR1 MEST MFF MFN1 MFN2 MGST3 MICOS13 MICU2 MIEF1 MIGA1 MIGA2 MIMS1 MISO1 MKKS MPV17L2
MRM2 MRS2 MT-ATP6 MT-CO1 MT-CO2 MT-ND3 MT-ND5 MTARC1 MTARC2 MTCH1 MTCH2 MTERF4 MTFP1 MTFR1 MTFR1L MTFR2 MTNAP1 MTO1 MTPAP MTX1 MTX2 MTX3 MUL1 MYO19 NDUFA10
NDUFA11 NDUFA12 NDUFA3 NDUFA5 NDUFA6 NDUFA9 NDUFAF1 NDUFAF2 NDUFAF3 NDUFAF4 NDUFAF6 NDUFB1 NDUFB10 NDUFB11 NDUFB3 NDUFB4 NDUFB5 NDUFB6 NDUFB7 NDUFB8 NDUFB9 NDUFC2 NDUFS1 NDUFS2 NDUFS3
NDUFS4 NDUFS5 NDUFS6 NDUFS7 NDUFS8 NDUFV1 NLRX1 NME3 NNT NOCT NT5C3A NUBPL OCIAD1 OCIAD2 OMA1 OPA1 OXA1L PARL PARS2 PCCB PDF PDK3 PET100 PET117 PGAM5
PHB1 PHB2 PKP2 PKP4 PLD6 PLEKHA6 PLGRKT PNPLA8 PPOX PPTC7 PRADC1 PRELID2 PRODH PTPMT1 PYROXD2 RDH13 RHOT1 RHOT2 RMDN2 RMDN3 RMND1 ROMO1 RSAD1 SAMM50 SCO1
SCO2 SDHB SDR39U1 SETD9 SFXN1 SFXN2 SFXN3 SFXN4 SFXN5 SIRT3 SLC25A1 SLC25A11 SLC25A12 SLC25A13 SLC25A14 SLC25A15 SLC25A16 SLC25A19 SLC25A20 SLC25A21 SLC25A22 SLC25A23 SLC25A24 SLC25A25 SLC25A26
SLC25A28 SLC25A29 SLC25A3 SLC25A30 SLC25A32 SLC25A33 SLC25A35 SLC25A36 SLC25A39 SLC25A4 SLC25A40 SLC25A44 SLC25A46 SLC25A5 SLC25A6 SLC30A9 SMDT1 SMIM12 SOD2 SPG7 SQOR STOML2 SURF1 SYBU SYNJ2BP
TAMM41 TCAIM TDRKH TIMM17A TIMM17B TIMM21 TIMM22 TIMM29 TIMM44 TIMM50 TIMMDC1 TMEM11 TMEM126A TMEM126B TMEM141 TMEM143 TMEM160 TMEM177 TMEM186 TMEM223 TMEM65 TMEM70 TOMM20 TOMM22 TOMM40
TOMM5 TOMM6 TOMM70 TRABD TSPO UCP2 UQCC1 UQCC2 UQCC3 UQCC4 UQCC5 UQCC6 UQCR10 UQCRB UQCRC1 UQCRC2 UQCRFS1 UQCRH UQCRQ USP30 VDAC1 VDAC2 VDAC3 YME1L1
